# LINC00850

Organism: Homo sapiens
Source: Enrichr library lncHUB lncRNA Co-Expression
Set type: genes whose expression correlates most with the named gene across public RNA-seq samples
Resource: https://amp.pharm.mssm.edu/lnchub/

Genes (100):
ACTRT1 AEN ANHX ASIC3 BEND3 C19orf85 C6orf163 CLEC4D CLEC4E CLEC6A CPEB1 DAZL DCAF4L1 DCAF4L2 DCAF5 DDX4 DDX43 DEFB128 DMRT1 ELAVL2 ERCC6L ERVW-1 FAM124B FGD1 GARIN1B
GDPD4 GIP HDGFL1 HERC5 HTRA4 HYAL4 IGSF5 IGSF6 IL12B IQCF1 IQCF5 L1TD1 LPAR2 LUZP4 MAGEC3 MKRN1 MLNR MMP25 MSH2 NANOG NANOS3 NLRP9 NPIPB11 NR6A1 NT5DC4
OR51I1 OR51I2 PHC1 PHTF2 PIF1 PIWIL1 PIWIL2 PRR22 PTPN12 RBMXL2 RBMXL3 REC114 RNF17 RPL10L SALL4 SLC2A14 SLC66A3 SOCS4 SOWAHD SPATA22 SPEM2 SPMIP9 TBPL2 TBXT TCL1A
TCL1B TDRD10 TRIML2 TSPY1 TSPY10 TSPY3 TSPY4 TSPY8 TSPYL6 TUBB8 TUBB8B UMODL1 UNG USP6 VENTX VRTN WDHD1 WDR55 WDR62 ZNF138 ZNF492 ZNF534 ZNF682 ZNF705B ZNF705D
